microRNA set: RP11-458K10.2
Species: Homo sapiens
Database: miEAA, NPInter mature

microRNAs (1):
hsa-miR-106a-3p
